Organism: Homo sapiens
Source: Enrichr library Rummagene transcription factors
Set type: gene sets mined from supplementary tables of open-access papers
Resource: https://rummagene.com/

Genes (28):
ALDH1A1, BTBD3, CRABP1, DUSP4, FHOD3, IGFBP5, KLF5, LHX1, MET, NR1D1, NR4A1, NR4A3, PCSK2, PELI2, PER2, PRR5L, RCC2, RFTN1, RORA, RPS6KA5, SCG2, SERPINE1, SIK1, SIX6, SOCS2,
SOX2, TCF12, TOX3

Gene list: PMC6488738-mmc6.xlsx-SOX2-Target Gene SOX2
Study: PMC6488738
